autosomal dominant intellectual developmental disorder 19
Homo sapiens, Rat Genome Database disease ontology annotations

An autosomal dominant intellectual developmental disorder that has material basis in an autosomal dominant mutation of the CTNNB1 gene on chromosome 3p22.1.

Identifier: DOID:0070049
Synonyms: autosomal dominant mental retardation 19; autosomal dominant non-syndromic intellectual disability 19; CTNNB1-RELATED SYNDROMIC INTELLECTUAL DISABILITY; MRD19; NEDSDV; neurodevelopmental disorder with spastic diplegia and visual defects
Parent terms: is a autosomal dominant intellectual developmental disorder
Evidence codes: IAGP association of genotype and phenotype

Genes annotated directly (1):
- CTNNB1 (catenin beta 1): IAGP from ClinVar; IAGP from OMIM; IAGP from ClinVar PMID:23033978; 3 more
